Organism: Homo sapiens
Source: Harmonizome dataset Pathway Commons Protein-Protein Interactions
Set type: interacting protein
Association: protein-protein associations from low-throughput or high-throughput protein-protein interaction data
Measurement: association by data aggregation

Genes (30):
CLPTM1, ELAVL1, HM13, FASTKD5, CCDC47, YIPF3, CDIPT, UBC, SURF4, MBOAT7, NPC1, SCAMP3, SPNS1, UNC93B1, TMCO1, LPGAT1, STT3A, GOLT1B, YIPF5, FARSA, ADRB2, SEL1L, STT3B, ABCC1, PIGN,
CLPTM1L, TM9SF2, DDOST, IRAK1, ANKHD1

Gene set: TM9SF3
transmembrane 9 superfamily member 3.  (NCBI Entrez Gene Database, 56889)
Link: http://www.ncbi.nlm.nih.gov/gene/56889
